Set: Periventricular region
Species: Mus musculus (genes given as human orthologs)
Database: Harmonizome dataset Allen Brain Atlas Adult Mouse Brain Tissue Gene Expression Profiles
Set type: tissue
Association: gene-tissue associations by differential expression of gene across tissues
Measurement: gene expression by in situ hybridization

High expression (394):
CHEK1, GPR87, SPINK1, ESR1, TTLL4, METTL1, KRT8, PSMB11, DERL2, ADGRG1, AGRP, TFCP2, ZBTB14, GAL, PBX1, SETD5, RBBP6, MESD, DDX19B, GJD4, RPL19, ADAMTS1, RFTN1, SLC12A4, P2RX1,
GPR101, FHL1, BUB3, CCDC78, UBA1, ODAD4, PPM1M, ASB4, NGB, CAV3, COL4A3, COQ8B, C2orf68, MYD88, AHCY, SYCE1, ACADVL, KDM5A, GNL3L, POLA1, TMX1, CSN2, POLDIP3, USP11, PARP8,
ECEL1, DYNC2H1, TBCK, AMY2B, OR9A2, CALCR, SOX11, STARD3NL, DNAJC11, NFKBID, RPS12, PPP1R14C, RBL1, RPS25, ITIH3, CCDC180, HESX1, MARCHF7, P3H3, LY96, DDX39A, ANKRD65, POU2F2, GTSF1L, RABL2A,
OXT, RNPC3, PGR, SHISA2, TTLL8, GPLD1, IL4I1, IL4R, CAMSAP1, PRPS1L1, GPC3, CADM1, BLCAP, GTF2H2, SAMSN1, MZT1, ACVRL1, TCEA2, RPL35, GSX1, S100PBP, CUL7, NR5A1, SPCS2, ERP29,
IDH1, RPL10, AGPAT1, NTS, GTF3C2, DONSON, PUDP, CNN2, ARHGAP4, PODXL2, C14orf180, SSH1, TMEM106C, HAP1, POLQ, FOXB1, PEG10, KCNE3, NR2F2, FNDC9, RPN1, C10orf90, GHRHR, GPR50, AKR1B10,
CPLANE1, ZFP57, AVP, TRA2B, ARHGAP27, SARAF, SPINT2, FAM20B, CD8B, EFNA5, CDC7, PABPN1, STXBP2, HAND1, GLG1, FBXO10, RCN1, GRIK1, UMOD, ANKMY2, TMEM9, PRMT1, TSPAN10, ZFR, PFDN5,
TRO, ZMYM3, TMEM190, LSM14A, COMMD8, SYTL4, FXYD6, TIAL1, MCFD2, DNAH1, FRAT1, GOLGA5, CCDC15, DLK1, CHD1, MEST, ACTRT2, IL17F, MTNAP1, PRMT2, SWI5, SSR1, NNAT, IL4, GABRQ,
TP53BP1, LZTFL1, PCSK1, TRMT2A, PDIK1L, SYT10, BAHCC1, GTF2I, N4BP1, TSN, FSCN2, PACC1, QPCTL, FXYD4, ARL4A, EXOC3, LRPAP1, TP53RK, LRRC45, CBX7, TP73, PLAGL1, EFCAB9, KAT14, GNB2,
CHORDC1, INTS8, ZDBF2, GRTP1, ORMDL3, MAP3K19, PCSK1N, PGRMC1, LOC728392, PIERCE2, EPYC, GET1, IGFBPL1, MZF1, C5, FKBP6, FZD5, SRSF2, RPS11, PMCH, AIMP2, SDC4, HSD3B7, ILF3, GCK,
EPCAM, NIPAL3, P4HA2, MANSC1, BSX, HSD3B1, YME1L1, BAIAP3, MUC15, NKTR, IQCB1, NXF1, LANCL1, USP24, RPL3L, CD99L2, CASD1, UFSP1, CALR3, WSB1, VTI1B, TRH, GPR171, ZPBP, SMAD5,
SSH3, SCG2, GNAI2, CCDC82, GPR17, NGFR, FEZF1, YIPF7, MC4R, VAX1, ANAPC4, GPX6, GALNT2, SLC1A4, MRGPRE, GALNS, PDZRN4, ACER3, DAPL1, ARVCF, GART, SPZ1, ATOH1, NENF, TEX22,
ESYT3, APOA1, SND1, ZMYM5, ATP13A4, LRRC36, GPX3, SURF4, TXNDC5, MAGEL2, SIGIRR, MARVELD3, HCRT, ANAPC5, NIPAL4, FAM216A, C1orf54, MAGEH1, KLHL36, TOM1, CRELD2, ENO4, CDK5RAP1, GPR35, CHD1L,
GSTP1, DYNLRB1, GDPD2, SENP7, KTI12, SPINK5, RPS21, HNF4A, PDIA6, IFNE, PAK3, PRPSAP2, PRKCSH, C19orf44, RPS3, SLC5A3, TMEM176B, ZMYM4, BRWD1, ATG2B, KLF4, PITPNM1, CXCL10, UNC45A, SLC25A34,
TCF3, PRPF6, CLEC1B, DISP3, CASTOR1, SEC61A2, CCNJ, RNF25, SBSN, GALR1, ADAM30, ATXN7L3B, LIMS2, SLC67A1, CTNNA3, EPX, SGCG, NPDC1, CLN3, PCDH17, CMTR1, AVIL, CD200, RNASE9, E2F2,
LMBR1, GC, MYCBPAP, ARL10, HEATR1, XPO1, TERF1, MORN1, SDC2, SETDB1, AMIGO2, SGPP1, AATF, CRYZ, TBL3, MAJIN, SLC17A9, HSPA13, DCXR, DMTF1, ALDH4A1, MEMO1, XIRP1, ADAM28, SAMD14,
TXNIP, CYB561A3, AADAC, ARMC10, PSMB4, VSIR, EDC4, LRRC40, ASIC3, MTHFR, SEMA4F, ATG16L2, FRZB, UNC5D, KANSL1, PUSL1, ISL1, CAAP1, FGF23

Low expression (543):
FCER1A CYP2R1 SAMM50 UBE2G1 ABHD17A IFNB1 FUT2 TMC2 CDC37 CHCT1 ELP4 MBD1 KLHDC7A SHISA4 PBK LIG4 UBXN2B HOXD1 FBXW8 TNNC1 TREML2 TEX30 PGBDF CCT8L2 BMP1
ACTR6 GNA12 LARP7 HEATR3 SIAH2 CCDC93 NCAPD2 OR3A3 CENPP ZNF212 ANKRD12 SPA17 MYLK3 AHDC1 CAPN1 CD22 KCND1 RAPGEF6 MYO6 RDM1 USPL1 LRBA VIPR1 MAB21L3 MIEF2
ZKSCAN3 SKP2 TRMT13 SEPHS1 ARL14EP PLGRKT CKMT2 SNF8 UNC13D DDX4 PCDHB3 NQO2 PUS3 AGPS MED24 LRIG2 GPR155 TOMM22 RXFP4 ZNF326 SLC75A1 ZNF778 CCDC102A XTBD1 KLHL40
COQ6 KIF20A TBX20 TBL1XR1 TP63 NPHP4 FAF1 F5 ADAM18 GDPD5 SORT1 PPP1R14B ZBTB26 KYAT3 PRCP RIOX1 FES MAPK14 NAIF1 DMGDH TTC9 POLR1B LMNB1 DHX38 CFAP57
NOX1 EEF1AKMT1 PLS1 PYROXD1 PLA2G4D ACVR1 FAM124B XAF1 UCP3 UBAC1 KDM7A NLRP4 ARB2A ME3 ENO1 ARL6IP6 ESF1 TEX26 EID2 MRPL52 CDS1 GCNT3 SPATA46 TMEM170A DIO1
MLXIP SYTL1 SLC37A2 IQGAP3 STRBP KLHL38 POLR2J IL40 RTF2 ADGRF3 SYCE2 ATG9A RWDD4 MCM2 ATG4C OR51I1 TPX2 CCNI IPO11 TMEM81 MICU1 PRKAG3 LATS1 FOXN2 PCK1
CTR9 SLC29A2 KRT77 CCDC87 MAP1LC3A C2CD3 GLT8D2 KCNJ11 EHD1 CDV3 ZNF559-ZNF177 TTC34 TMEM243 RGS6 ICA1 CORO1B NR6A1 DUSP5 TIGAR ANKLE2 JMJD4 NUP210L INSYN1 INSR PLPP6
AQP11 DNAH14 UBALD2 PATJ NPAT ZYG11A HDAC9 EN1 CFAP184 BTBD1 CCDC43 GPR152 PIF1 LMOD2 HIPK4 ZNF382 HILPDA DEXI COX7A1 KMT5A ADAMTS17 DESI2 FGD4 GLT1D1 OTUB2
PRSS35 CHRNA5 ATXN7L3 CACNB4 DCUN1D1 MKKS CPLX3 MON1A MAP1A FLT4 NDUFB3 PAX5 WDR70 PIN4 PTPN21 ABCC1 ILRUN CKM ADCY9 ABHD6 NDUFB6 ROBO2 UNC93A MZB1 NCKAP1
DNAI1 SEC14L4 MYBL2 ZFAND4 TMEM87A EPN3 SGMS2 MRE11 SLC60A2 TFDP2 TIMM8A LPIN3 ITSN2 ELOA QTMAN ZNF174 CRY1 ASPRV1 NCAPD3 MLLT6 RP1 LDAF1 CRTAM GORAB CBL
STX8 HAUS3 KRTAP15-1 BRAF MFAP4 ABCA5 LPCAT4 BMP5 TRNAU1AP METTL24 KLHL12 TTC23 GTPBP1 TCEAL5 TTC28 BDP1 WDR76 CEP76 MARK1 PPM1K STAP1 BZW2 PC SERF2 GBGT1
KRT16 ZFP36L2 GINS3 UPP1 USP35 EGLN3 ATP2B2 NKIRAS1 PAIP1 CDH17 TRAK1 DLGAP3 BRI3 ERF NIM1K NRN1L PGS1 TMEM267 MORN5 OTUD4 BLNK MYOG ITGB4 CISD3 FGFBP3
PORCN TRIML1 DCAF5 UGGT1 SPAG9 LYSMD1 PPP1R14A C11orf87 EXOC2 RANBP17 KAZALD1 UGT1A6 HS1BP3 NECAB3 DDX10 PRX SYNRG TBC1D22A ACY3 RWDD1 ACBD5 PRXL2C RAB3IP IL12B ZFP90
PGGHG CBY2 PPIL4 FBLN5 ACOX2 UNC50 TMEM256 CEP43 MAB21L4 NMRK2 FYTTD1 RABEP1 TFF1 KRT35 SYNDIG1L TUSC1 IRAG2 CCDC85B CYTH3 PTCD3 KIAA0825 ZIC3 SERINC2 ARHGEF28 POLG
PARG STYK1 MTHFD1 JAK1 PEBP1 CAPN3 THEM6 TMEM216 TANGO6 YTHDC2 CPS1 PRRT3 APOBEC2 SGF29 IGF1R GRAMD1B CRIPT JSRP1 PRSS36 ADARB1 SEC23IP R3HCC1L TGFBR3 GAREM2 OSMR
OTOP2 TLK1 STAR USP44 RHOU CYTL1 SARM1 EXOC6B NPM2 C1orf159 IKZF5 INTS6L ZNF322 SCN1B SYT12 EVC2 COG6 TPD52L3 TECRL TIPRL PPM1H KRT76 TAF1B HAPLN2 DHX37
ZC3H4 PGBD5 GM2A HPS3 RAMAC LOC100129520 KHDC4 CPEB3 SMCO2 ACTG2 NUDT12 RAPGEF2 TFEB KRT36 STK39 MRPL3 CASP16P EPC2 ASAP1 AFAP1 NEUROD1 PURB CATSPER2 ACER2 GNAL
TCF23 CADM3 NDUFAF4 ZDHHC8 FNDC4 KCNJ3 CD2 ATXN3 TMEM151B BMP8A IPMK RAB2B VCPIP1 CDK6 GDF7 FOXO1 UNC119B ZFP2 SLC34A3 RAB5IF SMIM1 PABPC1L TLCD3A RAB8A CPD
PLCH1 RCOR1 RBFA C1QTNF5 TLL1 PPP3CC KCNQ2 PABPC1 PCCB COQ10A PYGO2 ROBO3 ZNF235 NSMCE3 ARL14EPL KIAA1217 ERMP1 ADRA1D SIPA1L3 STAB2 FBXL14 LARP6 PTPN20 NPNT E2F8
SCUBE1 PRKCZ PKLR DDX21 NSMCE2 GPR119 PPP2R2A TTBK1 RNF126 PXMP4 ATP6V0D2 HOXC5 TTC33 TATDN1 SCRN3 OPA3 ARHGEF2 CXXC5 HCFC1R1 LTB ZNF274 PRPF39 ZSCAN30 REPS2 SIAE
NIFK DCAF6 KCTD15 ACKR3 WWP1 TRNP1 TRADD VAX2 ADCY1 RGP1 VWA5B1 RNF157 STAG1 DHX16 ZBTB43 KCNC3 DDHD2 CPAP MOB1B NUP85 HAS3 LRRC52 GPR157 HEXA CBLB
ZSWIM4 TMEM151A PDCD10 OCA2 APBB2 BST1 CWF19L2 SERPINA9 GNB5 PLAA ZBTB7A PCDHB8 DAPK3 SYTL2 NDUFA9 ACACB GGT6 OARD1
